LY86-AS1
Homo sapiens, Enrichr library lncHUB lncRNA Co-Expression

Set type: genes whose expression correlates most with the named gene across public RNA-seq samples
Resource: https://amp.pharm.mssm.edu/lnchub/

Genes (100):
- ADAM11 (ADAM metallopeptidase domain 11)
- AK5 (adenylate kinase 5)
- ATP2B2 (ATPase plasma membrane Ca2+ transporting 2)
- BSN (bassoon presynaptic cytomatrix protein)
- BTBD8 (BTB domain containing 8)
- C11orf87 (chromosome 11 open reading frame 87)
- C1QL3 (complement C1q like 3)
- CA11 (carbonic anhydrase 11 (inactive))
- CACNG3 (calcium voltage-gated channel auxiliary subunit gamma 3)
- CACNG8 (calcium voltage-gated channel auxiliary subunit gamma 8)
- CALM3 (calmodulin 3)
- CAMK2A (calcium/calmodulin dependent protein kinase II alpha)
- CAMKV (CaM kinase like vesicle associated)
- CCK (cholecystokinin)
- CELF5 (CUGBP Elav-like family member 5)
- CHD5 (chromodomain helicase DNA binding protein 5)
- CHN1 (chimerin 1)
- CNKSR2 (connector enhancer of kinase suppressor of Ras 2)
- CPNE6 (copine 6)
- CREG2 (cellular repressor of E1A stimulated genes 2)
- CYP46A1 (cytochrome P450 family 46 subfamily A member 1)
- DDN (dendrin)
- DIRAS2 (DIRAS family GTPase 2)
- DLG4 (discs large MAGUK scaffold protein 4)
- DLGAP3 (DLG associated protein 3)
- DNAJC6 (DnaJ heat shock protein family (Hsp40) member C6)
- DNM1 (dynamin 1)
- ELMOD1 (ELMO domain containing 1)
- ENC1 (ectodermal-neural cortex 1)
- ERC2 (ELKS/RAB6-interacting/CAST family member 2)
- FBXL16 (F-box and leucine rich repeat protein 16)
- FRMPD4 (FERM and PDZ domain containing 4)
- GABRA1 (gamma-aminobutyric acid type A receptor subunit alpha1)
- GABRA4 (gamma-aminobutyric acid type A receptor subunit alpha4)
- GABRA5 (gamma-aminobutyric acid type A receptor subunit alpha5)
- GABRG2 (gamma-aminobutyric acid type A receptor subunit gamma2)
- GNG3 (G protein subunit gamma 3)
- GRIN1 (glutamate ionotropic receptor NMDA type subunit 1)
- GRIN2B (glutamate ionotropic receptor NMDA type subunit 2B)
- GRM2 (glutamate metabotropic receptor 2)
- HIPK4 (homeodomain interacting protein kinase 4)
- HPCAL4 (hippocalcin like 4)
- HTR2A (5-hydroxytryptamine receptor 2A)
- HTR5A (5-hydroxytryptamine receptor 5A)
- KCNA2 (potassium voltage-gated channel subfamily A member 2)
- KCNC1 (potassium voltage-gated channel subfamily C member 1)
- KCNJ4 (potassium inwardly rectifying channel subfamily J member 4)
- KCNJ9 (potassium inwardly rectifying channel subfamily J member 9)
- KCNS2 (potassium voltage-gated channel modifier subfamily S member 2)
- KCNV1 (potassium voltage-gated channel modifier subfamily V member 1)
- KIAA0513 (KIAA0513)
- KIF5A (kinesin family member 5A)
- MAGEE1 (MAGE family member E1)
- MAP1A (microtubule associated protein 1A)
- MAST3 (microtubule associated serine/threonine kinase 3)
- MCHR2 (melanin concentrating hormone receptor 2)
- MYT1L (myelin transcription factor 1 like)
- NAPB (NSF attachment protein beta)
- NCDN (neurochondrin)
- NEUROD6 (neuronal differentiation 6)
- NPTXR (neuronal pentraxin receptor)
- NRGN (neurogranin)
- OR14I1 (olfactory receptor family 14 subfamily I member 1)
- PACSIN1 (protein kinase C and casein kinase substrate in neurons 1)
- PHF24 (PHD finger protein 24)
- PHYHIP (phytanoyl-CoA 2-hydroxylase interacting protein)
- PNMA8C (PNMA family member 8C)
- PRKAR1B (protein kinase cAMP-dependent type I regulatory subunit beta)
- PRKCG (protein kinase C gamma)
- PRRT2 (proline rich transmembrane protein 2)
- PTPN5 (protein tyrosine phosphatase non-receptor type 5)
- RAB3A (RAB3A, member RAS oncogene family)
- RAB6B (RAB6B, member RAS oncogene family)
- RBFOX1 (RNA binding fox-1 homolog 1)
- RFPL1 (ret finger protein like 1)
- RGS7BP (regulator of G protein signaling 7 binding protein)
- RTN1 (reticulon 1)
- SCN2A (sodium voltage-gated channel alpha subunit 2)
- SCN2B (sodium voltage-gated channel beta subunit 2)
- SCN8A (sodium voltage-gated channel alpha subunit 8)
- SH3GL2 (SH3 domain containing GRB2 like 2, endophilin A1)
- SLC12A5 (solute carrier family 12 member 5)
- SLC17A7 (solute carrier family 17 member 7)
- SLC1A2 (solute carrier family 1 member 2)
- SLC4A10 (solute carrier family 4 member 10)
- SLC6A7 (solute carrier family 6 member 7)
- SMIM43 (small integral membrane protein 43)
- SNAP25 (synaptosome associated protein 25)
- SNAP91 (synaptosome associated protein 91)
- SNCB (synuclein beta)
- STX1B (syntaxin 1B)
- SULT4A1 (sulfotransferase family 4A member 1)
- SV2B (synaptic vesicle glycoprotein 2B)
- SYN1 (synapsin I)
- SYN2 (synapsin II)
- SYT1 (synaptotagmin 1)
- SYT16 (synaptotagmin 16)
- TAFA1 (TAFA chemokine like family member 1)
- TBR1 (T-box brain transcription factor 1)
- VSNL1 (visinin like 1)
